# GOBP_REGULATION_OF_EXCRETION

Organism: Homo sapiens
Source: MSigDB 2026.2.Hs, GO biological process

regulation of excretion

Members (10):
AGT, AGTR1, CORIN, DRD2, GHSR, NPPB, NPR1, NPSR1, SPX, STC1

Exact source: GO:0044062
